Relations of Homo sapiens GJD3 in curated interaction databases, through Pathway Commons

GJD3 interacts with AAAS (BioGRID) [PMID 34079125]; ABCC1 (BioGRID) [PMID 34079125]; ACBD3 (BioGRID) [PMID 34079125]; ACSL3 (BioGRID) [PMID 34079125]; ADCY9 (BioGRID) [PMID 34079125]; ADD3 (BioGRID) [PMID 34079125]; ADGRL2 (BioGRID) [PMID 34079125]; AFG3L2 (BioGRID) [PMID 34079125]; AGPAT1 (BioGRID) [PMID 34079125]; AHCYL2 (BioGRID) [PMID 34079125]; ALCAM (BioGRID) [PMID 34079125]; ALDH3A2 (BioGRID) [PMID 34079125]; ANKLE2 (BioGRID) [PMID 34079125]; ANKRD26 (BioGRID) [PMID 34079125]; ANO6 (BioGRID) [PMID 34079125]; AP1B1 (BioGRID) [PMID 34079125]; APBB1 (BioGRID) [PMID 34079125]; APBB2 (BioGRID) [PMID 34079125]; APOL2 (BioGRID) [PMID 34079125]; ARCN1 (BioGRID) [PMID 34079125]; ARF1 (BioGRID) [PMID 34079125]; ARFGAP2 (BioGRID) [PMID 34079125]; ARFGAP3 (BioGRID) [PMID 34079125]; ARFGEF1 (BioGRID) [PMID 34079125]; ARFIP1 (BioGRID) [PMID 34079125].
GJD3 interacts with ARHGAP1 (BioGRID) [PMID 34079125]; ARL13B (BioGRID) [PMID 34079125]; ARL6IP5 (BioGRID) [PMID 34079125]; ATP13A1 (BioGRID) [PMID 34079125]; ATP13A3 (BioGRID) [PMID 34079125]; ATP1A1 (BioGRID) [PMID 34079125]; ATP2B1 (BioGRID) [PMID 34079125]; ATP2C1 (BioGRID) [PMID 34079125]; ATP6AP2 (BioGRID) [PMID 34079125]; ATP7A (BioGRID) [PMID 34079125]; ATP7B (BioGRID) [PMID 34079125]; AUP1 (BioGRID) [PMID 34079125]; BASP1 (BioGRID) [PMID 34079125]; BCAP31 (BioGRID) [PMID 34079125]; BET1 (BioGRID) [PMID 34079125]; BET1L (BioGRID) [PMID 34079125]; BMP2K (IntAct) [PMID 35452674]; BSG (BioGRID) [PMID 34079125]; CACHD1 (BioGRID) [PMID 34079125]; CAMLG (BioGRID) [PMID 34079125]; CANT1 (BioGRID) [PMID 34079125]; CANX (BioGRID) [PMID 34079125]; CAV1 (BioGRID) [PMID 34079125]; CBARP (BioGRID) [PMID 34079125]; CCDC47 (BioGRID) [PMID 34079125].
GJD3 interacts with CCDC88A (BioGRID) [PMID 34079125]; CD99 (BioGRID) [PMID 34079125]; CDC42BPA (BioGRID) [PMID 34079125]; CDCA3 (BioGRID) [PMID 34079125]; CDIPT (BioGRID) [PMID 34079125]; CDK5RAP3 (BioGRID) [PMID 34079125]; CDKAL1 (BioGRID) [PMID 34079125]; CEMIP2 (BioGRID) [PMID 34079125]; CERS2 (BioGRID) [PMID 34079125]; CHMP7 (BioGRID) [PMID 34079125]; CISD2 (BioGRID) [PMID 34079125]; CKAP4 (BioGRID) [PMID 34079125]; CLCC1 (BioGRID) [PMID 34079125]; CLCN7 (BioGRID) [PMID 34079125]; CLGN (BioGRID) [PMID 34079125]; CLINT1 (BioGRID) [PMID 34079125]; CNP (BioGRID) [PMID 34079125]; COG1 (BioGRID) [PMID 34079125]; COG3 (BioGRID) [PMID 34079125]; COG4 (BioGRID) [PMID 34079125]; COPA (BioGRID) [PMID 34079125]; COPG1 (BioGRID) [PMID 34079125]; CPD (BioGRID) [PMID 34079125]; CPNE8 (BioGRID) [PMID 34079125]; CTNND1 (BioGRID) [PMID 34079125].
GJD3 interacts with CXADR (BioGRID) [PMID 34079125]; CYB5A (BioGRID) [PMID 34079125]; DDRGK1 (BioGRID) [PMID 34079125]; DEPDC1B (BioGRID) [PMID 34079125]; DHCR7 (BioGRID) [PMID 34079125]; DHRS7 (BioGRID) [PMID 34079125]; DLG1 (BioGRID) [PMID 34079125]; DLG5 (BioGRID) [PMID 34079125]; DNAJC1 (BioGRID) [PMID 34079125]; DNAJC16 (BioGRID) [PMID 34079125]; DSC2 (BioGRID) [PMID 34079125]; DSC3 (BioGRID) [PMID 34079125]; DSG2 (BioGRID) [PMID 34079125]; DST (BioGRID) [PMID 34079125]; EBAG9 (BioGRID) [PMID 34079125]; EBP (BioGRID) [PMID 34079125]; EFNB1 (BioGRID) [PMID 34079125]; EFNB2 (BioGRID) [PMID 34079125]; EFR3A (BioGRID) [PMID 34079125]; EFR3B (BioGRID) [PMID 34079125]; EGFR (BioGRID) [PMID 34079125]; EHBP1 (BioGRID) [PMID 34079125]; EIF2AK3 (BioGRID) [PMID 34079125]; EMC8 (BioGRID) [PMID 34079125]; EMD (BioGRID) [PMID 34079125].
GJD3 interacts with EPB41L4B (BioGRID) [PMID 34079125]; EPB41L5 (BioGRID) [PMID 34079125]; EPHA2 (BioGRID) [PMID 34079125]; EPHA7 (BioGRID) [PMID 34079125]; EPHB3 (BioGRID) [PMID 34079125]; EPN2 (BioGRID) [PMID 34079125]; ERBIN (BioGRID) [PMID 34079125]; ESYT1 (BioGRID) [PMID 34079125]; ESYT2 (BioGRID) [PMID 34079125]; FAF2 (BioGRID) [PMID 34079125]; FAM114A2 (BioGRID) [PMID 34079125]; FAM131B (BioGRID) [PMID 34079125]; FAM135A (BioGRID) [PMID 34079125]; FAM171A1 (BioGRID) [PMID 34079125]; FAM171B (BioGRID) [PMID 34079125]; FAM83B (BioGRID) [PMID 34079125]; FAM91A1 (BioGRID) [PMID 34079125]; FERMT2 (BioGRID) [PMID 34079125]; FKBP8 (BioGRID) [PMID 34079125]; FLOT2 (BioGRID) [PMID 34079125]; FLVCR1 (BioGRID) [PMID 34079125]; FMNL2 (BioGRID) [PMID 34079125]; FNDC3A (BioGRID) [PMID 34079125]; FRS2 (BioGRID) [PMID 34079125]; GAB1 (BioGRID) [PMID 34079125].
GJD3 interacts with GBF1 (BioGRID) [PMID 34079125]; GCC2 (BioGRID) [PMID 34079125]; GGA3 (BioGRID) [PMID 34079125]; GGT7 (BioGRID) [PMID 34079125]; GJA1 (BioGRID) [PMID 34079125]; GJC1 (BioGRID) [PMID 34079125]; GOLGA2 (BioGRID) [PMID 34079125]; GOLGA3 (BioGRID) [PMID 34079125]; GOLGA4 (BioGRID) [PMID 34079125]; GOLGA5 (BioGRID) [PMID 34079125]; GOLGB1 (BioGRID) [PMID 34079125]; GOPC (BioGRID) [PMID 34079125]; GORASP2 (BioGRID) [PMID 34079125]; GOSR1 (BioGRID) [PMID 34079125]; GOSR2 (BioGRID) [PMID 34079125]; GPAT3 (BioGRID) [PMID 34079125]; GPAT4 (BioGRID) [PMID 34079125]; GPR107 (BioGRID) [PMID 34079125]; GPRIN3 (BioGRID) [PMID 34079125]; GRAMD1A (BioGRID) [PMID 34079125]; HACD3 (BioGRID) [PMID 34079125]; HGS (BioGRID) [PMID 34079125]; HIP1 (BioGRID) [PMID 34079125]; HIP1R (BioGRID) [PMID 34079125]; HLA-A (BioGRID) [PMID 34079125].
GJD3 interacts with HLA-C (BioGRID) [PMID 34079125]; HM13 (BioGRID) [PMID 34079125]; HMGCR (BioGRID) [PMID 34079125]; HMOX2 (BioGRID) [PMID 34079125]; HSD17B12 (BioGRID) [PMID 34079125]; HSPA1A (BioGRID) [PMID 34079125]; HSPA1B (BioGRID) [PMID 34079125]; HSPA7 (BioGRID) [PMID 34079125]; IFNGR1 (BioGRID) [PMID 34079125]; IGF2R (BioGRID) [PMID 34079125]; INF2 (BioGRID) [PMID 34079125]; INSR (BioGRID) [PMID 34079125]; IRS4 (BioGRID) [PMID 34079125]; ITGA2 (BioGRID) [PMID 34079125]; ITGB1 (BioGRID) [PMID 34079125]; ITM2C (BioGRID) [PMID 34079125]; ITPR1 (BioGRID) [PMID 34079125]; ITPR2 (BioGRID) [PMID 34079125]; ITPR3 (BioGRID) [PMID 34079125]; ITSN1 (BioGRID) [PMID 34079125]; JAG2 (BioGRID) [PMID 34079125]; JPH1 (BioGRID) [PMID 34079125]; JUP (BioGRID) [PMID 34079125]; KCNB2 (BioGRID) [PMID 34079125]; KIAA0319L (BioGRID) [PMID 34079125].
GJD3 interacts with KIDINS220 (BioGRID) [PMID 34079125]; KIRREL1 (BioGRID) [PMID 34079125]; KTN1 (BioGRID) [PMID 34079125]; LAMTOR1 (BioGRID) [PMID 34079125]; LBR (BioGRID) [PMID 34079125]; LEMD3 (BioGRID) [PMID 34079125]; LINGO1 (BioGRID) [PMID 34079125]; LLGL1 (BioGRID) [PMID 34079125]; LMAN1 (BioGRID) [PMID 34079125]; LMNB1 (BioGRID) [PMID 34079125]; LNPEP (BioGRID) [PMID 34079125]; LNPK (BioGRID) [PMID 34079125]; LPCAT1 (BioGRID) [PMID 34079125]; LPGAT1 (BioGRID) [PMID 34079125]; LRBA (BioGRID) [PMID 34079125]; LRRC59 (BioGRID) [PMID 34079125]; LRRC8D (BioGRID) [PMID 34079125]; LSG1 (BioGRID) [PMID 34079125]; LSR (BioGRID) [PMID 34079125]; LYN (BioGRID) [PMID 34079125]; LYSMD3 (BioGRID) [PMID 34079125]; MACO1 (BioGRID) [PMID 34079125]; MARK2 (BioGRID) [PMID 34079125]; MARK3 (BioGRID) [PMID 34079125]; MARVELD2 (BioGRID) [PMID 34079125].
GJD3 interacts with MBOAT7 (BioGRID) [PMID 34079125]; MCAM (BioGRID) [PMID 34079125]; MIA3 (BioGRID) [PMID 34079125]; MINK1 (BioGRID) [PMID 34079125]; MMGT1 (BioGRID) [PMID 34079125]; MON2 (BioGRID) [PMID 34079125]; MOSPD2 (BioGRID) [PMID 34079125]; MPP7 (BioGRID) [PMID 34079125]; MTDH (BioGRID) [PMID 34079125]; MXRA7 (BioGRID) [PMID 34079125]; MYO6 (BioGRID) [PMID 34079125]; NBAS (BioGRID) [PMID 34079125]; NBR1 (BioGRID) [PMID 34079125]; NDC1 (BioGRID) [PMID 34079125]; NECTIN2 (BioGRID) [PMID 34079125]; NIBAN2 (BioGRID) [PMID 34079125]; NISCH (BioGRID) [PMID 34079125]; NLGN1 (BioGRID) [PMID 34079125]; NOTCH1 (BioGRID) [PMID 34079125]; NOTCH2 (BioGRID) [PMID 34079125]; NPC1 (BioGRID) [PMID 34079125]; NPLOC4 (BioGRID) [PMID 34079125]; NSDHL (BioGRID) [PMID 34079125]; NSFL1C (BioGRID) [PMID 34079125]; NUMB (BioGRID) [PMID 34079125].
GJD3 interacts with NUMBL (BioGRID) [PMID 34079125]; NUP155 (BioGRID) [PMID 34079125]; NUP42 (BioGRID) [PMID 34079125]; NUS1 (BioGRID) [PMID 34079125]; OCLN (BioGRID) [PMID 34079125]; OSBPL11 (BioGRID) [PMID 34079125]; OSBPL8 (BioGRID) [PMID 34079125]; PAK4 (BioGRID) [PMID 34079125]; PALD1 (BioGRID) [PMID 34079125]; PALM (BioGRID) [PMID 34079125]; PALM2AKAP2 (BioGRID) [PMID 34079125]; PCDH7 (BioGRID) [PMID 34079125]; PDCL (BioGRID) [PMID 34079125]; PDE3B (BioGRID) [PMID 34079125]; PDXDC1 (BioGRID) [PMID 34079125]; PDZD8 (BioGRID) [PMID 34079125]; PEAK1 (BioGRID) [PMID 34079125]; PFN1 (BioGRID) [PMID 34079125]; PGRMC1 (BioGRID) [PMID 34079125]; PGRMC2 (BioGRID) [PMID 34079125]; PIGU (BioGRID) [PMID 34079125]; PKMYT1 (BioGRID) [PMID 34079125]; PKP2 (BioGRID) [PMID 34079125]; PKP4 (BioGRID) [PMID 34079125]; PLD1 (BioGRID) [PMID 34079125].
GJD3 interacts with PLD3 (BioGRID) [PMID 34079125]; PLEKHA1 (BioGRID) [PMID 34079125]; PLEKHA5 (BioGRID) [PMID 34079125]; POM121C (BioGRID) [PMID 34079125]; POR (BioGRID) [PMID 34079125]; PPFIA1 (BioGRID) [PMID 34079125]; PPFIBP1 (BioGRID) [PMID 34079125]; PRAF2 (BioGRID) [PMID 34079125]; PREB (BioGRID) [PMID 34079125]; PRKCI (BioGRID) [PMID 34079125]; PSMD1 (BioGRID) [PMID 34079125]; PSMD4 (BioGRID) [PMID 34079125]; PTDSS1 (BioGRID) [PMID 34079125]; PTPN1 (BioGRID) [PMID 34079125]; PTPN13 (BioGRID) [PMID 34079125]; PTPN2 (BioGRID) [PMID 34079125]; RAB11A (BioGRID) [PMID 34079125]; RAB1A (BioGRID) [PMID 34079125]; RAB23 (BioGRID) [PMID 34079125]; RAB29 (BioGRID) [PMID 34079125]; RAB3GAP1 (BioGRID) [PMID 34079125]; RAB3GAP2 (BioGRID) [PMID 34079125]; RAB6A (BioGRID) [PMID 34079125]; RAB7A (BioGRID) [PMID 34079125]; RABL3 (BioGRID) [PMID 34079125].
GJD3 interacts with RASAL2 (BioGRID) [PMID 34079125]; REEP5 (BioGRID) [PMID 34079125]; RELL1 (BioGRID) [PMID 34079125]; RER1 (BioGRID) [PMID 34079125]; RETREG1 (BioGRID) [PMID 34079125]; RIC1 (BioGRID) [PMID 34079125]; RNF149 (BioGRID) [PMID 34079125]; ROBO1 (BioGRID) [PMID 34079125]; ROR2 (BioGRID) [PMID 34079125]; RPL18A (BioGRID) [PMID 34079125]; RPN1 (BioGRID) [PMID 34079125]; RPS27A (BioGRID) [PMID 34079125]; RRBP1 (BioGRID) [PMID 34079125]; RTN3 (BioGRID) [PMID 34079125]; RTN4 (BioGRID) [PMID 34079125]; RUSF1 (BioGRID) [PMID 34079125]; SAR1B (BioGRID) [PMID 34079125]; SCAMP1 (BioGRID) [PMID 34079125]; SCAMP3 (BioGRID) [PMID 34079125]; SCARB1 (BioGRID) [PMID 34079125]; SCD (BioGRID) [PMID 34079125]; SCD5 (BioGRID) [PMID 34079125]; SCFD1 (BioGRID) [PMID 34079125]; SCRIB (BioGRID) [PMID 34079125]; SCYL1 (BioGRID) [PMID 34079125].
GJD3 interacts with SCYL3 (BioGRID) [PMID 34079125]; SEC13 (BioGRID) [PMID 34079125]; SEC16A (BioGRID) [PMID 34079125]; SEC22B (BioGRID) [PMID 34079125]; SEC23IP (BioGRID) [PMID 34079125]; SEC24A (BioGRID) [PMID 34079125]; SEC24B (BioGRID) [PMID 34079125]; SEC31A (BioGRID) [PMID 34079125]; SEC63 (BioGRID) [PMID 34079125]; SEMA4C (BioGRID) [PMID 34079125]; SENP2 (BioGRID) [PMID 34079125]; SFT2D3 (BioGRID) [PMID 34079125]; SHB (BioGRID) [PMID 34079125]; SLC12A2 (BioGRID) [PMID 34079125]; SLC12A7 (BioGRID) [PMID 34079125]; SLC19A1 (BioGRID) [PMID 34079125]; SLC1A5 (BioGRID) [PMID 34079125]; SLC20A2 (BioGRID) [PMID 34079125]; SLC29A1 (BioGRID) [PMID 34079125]; SLC2A1 (BioGRID) [PMID 34079125]; SLC30A1 (BioGRID) [PMID 34079125]; SLC30A5 (BioGRID) [PMID 34079125]; SLC30A6 (BioGRID) [PMID 34079125]; SLC30A7 (BioGRID) [PMID 34079125]; SLC30A9 (BioGRID) [PMID 34079125].
GJD3 interacts with SLC33A1 (BioGRID) [PMID 34079125]; SLC35A2 (BioGRID) [PMID 34079125]; SLC35E1 (BioGRID) [PMID 34079125]; SLC38A1 (BioGRID) [PMID 34079125]; SLC38A2 (BioGRID) [PMID 34079125]; SLC39A10 (BioGRID) [PMID 34079125]; SLC39A14 (BioGRID) [PMID 34079125]; SLC39A6 (BioGRID) [PMID 34079125]; SLC3A2 (BioGRID) [PMID 34079125]; SLC4A2 (BioGRID) [PMID 34079125]; SLC4A7 (BioGRID) [PMID 34079125]; SLC5A3 (BioGRID) [PMID 34079125]; SLC6A15 (BioGRID) [PMID 34079125]; SLC6A6 (BioGRID) [PMID 34079125]; SLC6A8 (BioGRID) [PMID 34079125]; SLC7A2 (BioGRID) [PMID 34079125]; SLC7A5 (BioGRID) [PMID 34079125]; SLC9A1 (BioGRID) [PMID 34079125]; SMAP2 (BioGRID) [PMID 34079125]; SMCR8 (BioGRID) [PMID 34079125]; SMPD4 (BioGRID) [PMID 34079125]; SNAP23 (BioGRID) [PMID 34079125]; SNAP29 (BioGRID) [PMID 34079125]; SNAP47 (BioGRID) [PMID 34079125]; SNX19 (BioGRID) [PMID 34079125].
GJD3 interacts with SOAT1 (BioGRID) [PMID 34079125]; SPCS2 (BioGRID) [PMID 34079125]; SPRY4 (BioGRID) [PMID 34079125]; SPTAN1 (BioGRID) [PMID 34079125]; SPTBN1 (BioGRID) [PMID 34079125]; SPTBN2 (BioGRID) [PMID 34079125]; SQSTM1 (BioGRID) [PMID 34079125]; SRP54 (BioGRID) [PMID 34079125]; SRPRA (BioGRID) [PMID 34079125]; SRPRB (BioGRID) [PMID 34079125]; SSR1 (BioGRID) [PMID 34079125]; ST7 (BioGRID) [PMID 34079125]; STAM (BioGRID) [PMID 34079125]; STAM2 (BioGRID) [PMID 34079125]; STBD1 (BioGRID) [PMID 34079125]; STEAP3 (BioGRID) [PMID 34079125]; STIM1 (BioGRID) [PMID 34079125]; STIM2 (BioGRID) [PMID 34079125]; STOM (BioGRID) [PMID 34079125]; STT3B (BioGRID) [PMID 34079125]; STX18 (BioGRID) [PMID 34079125]; STX5 (BioGRID) [PMID 34079125]; STX8 (BioGRID) [PMID 34079125]; SUN1 (BioGRID) [PMID 34079125]; SYAP1 (BioGRID) [PMID 34079125].
GJD3 interacts with SYNE1 (BioGRID) [PMID 34079125]; SYNE2 (BioGRID) [PMID 34079125]; TACC1 (BioGRID) [PMID 34079125]; TBC1D10B (BioGRID) [PMID 34079125]; TBC1D22B (BioGRID) [PMID 34079125]; TBC1D8 (BioGRID) [PMID 34079125]; TEX2 (BioGRID) [PMID 34079125]; TEX264 (BioGRID) [PMID 34079125]; TFRC (BioGRID) [PMID 34079125]; TJP1 (IntAct/BioGRID) [PMID 12154091]; TM9SF3 (BioGRID) [PMID 34079125]; TMCO1 (BioGRID) [PMID 34079125]; TMEM109 (BioGRID) [PMID 34079125]; TMEM115 (BioGRID) [PMID 34079125]; TMEM131 (BioGRID) [PMID 34079125]; TMEM165 (BioGRID) [PMID 34079125]; TMEM199 (BioGRID) [PMID 34079125]; TMEM209 (BioGRID) [PMID 34079125]; TMEM214 (BioGRID) [PMID 34079125]; TMEM230 (BioGRID) [PMID 34079125]; TMEM38B (BioGRID) [PMID 34079125]; TMEM87A (BioGRID) [PMID 34079125]; TMEM9 (BioGRID) [PMID 34079125]; TMF1 (BioGRID) [PMID 34079125]; TMPO (BioGRID) [PMID 34079125].
GJD3 interacts with TMX1 (BioGRID) [PMID 34079125]; TMX3 (BioGRID) [PMID 34079125]; TMX4 (BioGRID) [PMID 34079125]; TOM1L2 (BioGRID) [PMID 34079125]; TOR1AIP1 (BioGRID) [PMID 34079125]; TOR1AIP2 (BioGRID) [PMID 34079125]; TOX3 (BioGRID) [PMID 34079125]; TRAPPC8 (BioGRID) [PMID 34079125]; TRIM13 (BioGRID) [PMID 34079125]; TRIP11 (BioGRID) [PMID 34079125]; TRPM7 (BioGRID) [PMID 34079125]; TXNL1 (BioGRID) [PMID 34079125]; UBA52 (BioGRID) [PMID 34079125]; UBB (BioGRID) [PMID 34079125]; UBC (BioGRID) [PMID 34079125]; UBE2J1 (BioGRID) [PMID 34079125]; UBIAD1 (BioGRID) [PMID 34079125]; UBXN4 (BioGRID) [PMID 34079125]; UBXN8 (BioGRID) [PMID 34079125]; UFL1 (BioGRID) [PMID 34079125]; UNC5B (BioGRID) [PMID 34079125]; UNC5C (BioGRID) [PMID 34079125]; USE1 (BioGRID) [PMID 34079125]; USO1 (BioGRID) [PMID 34079125]; USP32 (BioGRID) [PMID 34079125].
GJD3 interacts with USP33 (BioGRID) [PMID 34079125]; USP6NL (BioGRID) [PMID 34079125]; USP8 (BioGRID) [PMID 34079125]; VAMP2 (BioGRID) [PMID 34079125]; VAMP3 (BioGRID) [PMID 34079125]; VAMP4 (BioGRID) [PMID 34079125]; VANGL1 (BioGRID) [PMID 34079125]; VANGL2 (BioGRID) [PMID 34079125]; VAPA (BioGRID) [PMID 34079125]; VAPB (BioGRID) [PMID 34079125]; VCP (BioGRID) [PMID 34079125]; VEZT (BioGRID) [PMID 34079125]; VKORC1L1 (BioGRID) [PMID 34079125]; VMP1 (BioGRID) [PMID 34079125]; VPS13B (BioGRID) [PMID 34079125]; VPS13C (BioGRID) [PMID 34079125]; VPS45 (BioGRID) [PMID 34079125]; VRK2 (BioGRID) [PMID 34079125]; WDR41 (BioGRID) [PMID 34079125]; WDR6 (BioGRID) [PMID 34079125]; WFS1 (BioGRID) [PMID 34079125]; WLS (BioGRID) [PMID 34079125]; WWOX (BioGRID) [PMID 34079125]; XPR1 (BioGRID) [PMID 34079125]; YES1 (BioGRID) [PMID 34079125].
GJD3 interacts with YIF1A (BioGRID) [PMID 34079125]; YIPF3 (BioGRID) [PMID 34079125]; YKT6 (BioGRID) [PMID 34079125]; ZC3HAV1 (BioGRID) [PMID 34079125]; ZDHHC5 (BioGRID) [PMID 34079125]; ZFPL1 (BioGRID) [PMID 34079125]; ZFYVE16 (BioGRID) [PMID 34079125]; ZFYVE9 (BioGRID) [PMID 34079125]; ZMPSTE24 (BioGRID) [PMID 34079125].